Gene set: dpyd
Species: Homo sapiens
Database: Harmonizome dataset GeneRIF Biological Term Annotations
Description: dihydropyrimidine dehydrogenase. The protein encoded by this gene is a pyrimidine catabolic enzyme and the initial and rate-limiting factor in the pathway of uracil and thymidine catabolism. Mutations in this gene result in dihydropyrimidine dehydrogenase deficiency, an error in pyrimidine metabolism associated with thymine-uraciluria and an increased risk of toxicity in cancer patients receiving 5-fluorouracil chemotherapy. Two transcript variants encoding different isoforms have been found for this gene. [provided by RefSeq, May 2009] (NCBI Entrez Gene Database, 1806)
Set type: biological term
Association: gene-biological term associations from literature-supported statements describing functions of genes
Measurement: association by literature curation

Genes (13):
TK2, RPA1, SP3, TK1, SP1, CDA, TYMP, FRA1E, TYMS, CYP2C8, MTHFR, DPYD, CYP3A5
